Cask
Mus musculus, miEAA, miRTarBase mature

microRNAs (5):
- mmu-miR-15a-5p
- mmu-miR-466d-5p
- mmu-miR-466i-5p
- mmu-miR-466k
- mmu-miR-466l-5p
